mitochondrial DNA replication
Canis lupus familiaris, Gene Ontology annotations

The process in which new strands of DNA are synthesized in the mitochondrion.

Identifier: GO:0006264
Synonyms: mtDNA replication; replication of mitochondrial DNA
Parent terms: is a DNA-templated DNA replication; is a mitochondrial DNA metabolic process
Aspect: biological process
Evidence codes: IBA biological aspect of ancestor; IEA electronic annotation

Genes annotated directly (5):
- TWNK (twinkle mtDNA helicase): involved in, IBA; IEA
- POLG2 (DNA polymerase gamma 2, accessory subunit): involved in, IBA; IEA
- RNASEH1 (ribonuclease H1): involved in, IBA
- POLG (DNA polymerase gamma, catalytic subunit): involved in, IEA; IBA
- MGME1 (mitochondrial genome maintenance exonuclease 1): involved in, IBA; IEA

Genes annotated directly: involved in, IEA (5):
DNA2 PRIMPOL RRM1 RRM2B SSBP1
